Disease: HTLV-1-associated myelopathy/tropical spastic paraparesis
Species: Xenopus laevis
Database: Alliance of Genome Resources disease annotations
Description: A viral infectious disease that results in inflammation located in spinal cord, has material basis in human T-cell leukemia virus type 1 (Deltaretrovirus priTlym1), which is transmitted by sexual contact, and transmitted by breast feeding. The infection has symptom spastic weakness of both legs, has symptom muscle stiffness, has symptom sensory disturbance, and has symptom spasms.
Identifier: DOID:321
Synonyms: familial spastic paraparesis, HTLV-1-associated; HAM; HAM/TSP; HTLV-1-associated myelopathy; HTLV-1-associated myelopathy/tropical spastic paraparesis; HTLV-associated myelopathy
Parent terms: is a myelitis; is a Spastic Paraparesis; is a HTLV-I Infections
Evidence codes: IEA electronic annotation

Associated genes (13):
- c3.L (complement C3 L homeolog): marker via orthology, IEA based on C3 (Hsa)
- c3.S (complement C3 S homeolog): marker via orthology, IEA based on C3 (Hsa)
- ctla4.L (cytotoxic T-lymphocyte associated protein 4 L homeolog): marker via orthology, IEA based on CTLA4 (Hsa)
- ctla4.S (cytotoxic T-lymphocyte associated protein 4 S homeolog): marker via orthology, IEA based on CTLA4 (Hsa)
- cxcl8a.L (C-X-C motif chemokine ligand 8a gene 1 L homeolog): marker via orthology, IEA based on CXCL8 (Hsa)
- cxcl8a.S (C-X-C motif chemokine ligand 8a gene 1 S homeolog): marker via orthology, IEA based on CXCL8 (Hsa)
- foxp3.L (forkhead box P3 L homeolog): marker via orthology, IEA based on FOXP3 (Hsa)
- foxp3.S (forkhead box P3 S homeolog): marker via orthology, IEA based on FOXP3 (Hsa)
- hnrnpa1.L (heterogeneous nuclear ribonucleoprotein A1 L homeolog): implicated via orthology, IEA based on HNRNPA1 (Hsa)
- hnrnpa1.S (heterogeneous nuclear ribonucleoprotein A1 S homeolog): implicated via orthology, IEA based on HNRNPA1 (Hsa)
- mmp2.S (matrix metallopeptidase 2 S homeolog): marker via orthology, IEA based on MMP2 (Hsa)
- nfkb1.L (nuclear factor of kappa light polypeptide gene enhancer in B-cells 1 L homeolog): implicated via orthology, IEA based on NFKB1 (Hsa)
- nfkb1.S (nuclear factor of kappa light polypeptide gene enhancer in B-cells 1 S homeolog): implicated via orthology, IEA based on NFKB1 (Hsa)
